# PD181597

Organism: Homo sapiens
Source: Probes & Drugs

Targets (6):
- CHEK1 (checkpoint kinase 1): biochemical pActivity 6.4
- CLK4 (CDC like kinase 4): biochemical pActivity 5.7
- PIM1 (Pim-1 proto-oncogene, serine/threonine kinase): biochemical pActivity 5.6
- LTK (leukocyte receptor tyrosine kinase): biochemical pActivity 5.7
- LIMK1 (LIM domain kinase 1): biochemical pActivity 6.1
- IDO1 (indoleamine 2,3-dioxygenase 1): biochemical pActivity 5.52
